# GOMF_PROTEIN_CYSTEINE_S_ACYLTRANSFERASE_ACTIVITY

Organism: Mus musculus
Source: MSigDB 2026.2.Mm, GO molecular function

protein-cysteine S-acyltransferase activity

Members (27):
- Glul (glutamate-ammonia ligase)
- Hhat (hedgehog acyltransferase)
- Ykt6 (YKT6 v-SNARE homolog (S. cerevisiae))
- Zdhhc1 (zinc finger, DHHC domain containing 1)
- Zdhhc11 (zinc finger, DHHC domain containing 11)
- Zdhhc12 (zinc finger, DHHC domain containing 12)
- Zdhhc13 (zinc finger, DHHC domain containing 13)
- Zdhhc14 (zinc finger, DHHC domain containing 14)
- Zdhhc15 (zinc finger, DHHC domain containing 15)
- Zdhhc16 (zinc finger, DHHC domain containing 16)
- Zdhhc17 (zinc finger, DHHC domain containing 17)
- Zdhhc18 (zinc finger, DHHC domain containing 18)
- Zdhhc19 (zinc finger, DHHC domain containing 19)
- Zdhhc2 (zinc finger, DHHC domain containing 2)
- Zdhhc20 (zinc finger, DHHC domain containing 20)
- Zdhhc21 (zinc finger, DHHC domain containing 21)
- Zdhhc22 (zinc finger, DHHC-type containing 22)
- Zdhhc23 (zinc finger, DHHC domain containing 23)
- Zdhhc24 (zinc finger, DHHC domain containing 24)
- Zdhhc25 (zinc finger, DHHC domain containing 25)
- Zdhhc3 (zinc finger, DHHC domain containing 3)
- Zdhhc4 (zinc finger, DHHC domain containing 4)
- Zdhhc5 (zinc finger, DHHC domain containing 5)
- Zdhhc6 (zinc finger, DHHC domain containing 6)
- Zdhhc7 (zinc finger, DHHC domain containing 7)
- Zdhhc8 (zinc finger, DHHC domain containing 8)
- Zdhhc9 (zinc finger, DHHC domain containing 9)

Exact source: GO:0019707
